# GO0002320 lymphoid progenitor cell differentiation

Organism: Homo sapiens
Source: miEAA, miRWalk GO mature

microRNAs (53):
- hsa-let-7a-5p
- hsa-miR-1-3p
- hsa-miR-103a-3p
- hsa-miR-125b-5p
- hsa-miR-136-5p
- hsa-miR-143-3p
- hsa-miR-146b-5p
- hsa-miR-148a-3p
- hsa-miR-153-3p
- hsa-miR-155-5p
- hsa-miR-15a-5p
- hsa-miR-15b-5p
- hsa-miR-16-5p
- hsa-miR-17-5p
- hsa-miR-181a-5p
- hsa-miR-181b-5p
- hsa-miR-181c-5p
- hsa-miR-181d-5p
- hsa-miR-182-5p
- hsa-miR-186-5p
- hsa-miR-192-5p
- hsa-miR-195-5p
- hsa-miR-196b-5p
- hsa-miR-200b-3p
- hsa-miR-200c-3p
- hsa-miR-204-5p
- hsa-miR-20a-5p
- hsa-miR-21-5p
- hsa-miR-215-5p
- hsa-miR-221-3p
- hsa-miR-222-3p
- hsa-miR-24-2-5p
- hsa-miR-296-3p
- hsa-miR-296-5p
- hsa-miR-29a-3p
- hsa-miR-29b-3p
- hsa-miR-29c-3p
- hsa-miR-335-5p
- hsa-miR-34a-5p
- hsa-miR-34b-3p
- hsa-miR-34b-5p
- hsa-miR-34c-5p
- hsa-miR-365a-3p
- hsa-miR-375-3p
- hsa-miR-424-5p
- hsa-miR-429
- hsa-miR-449a
- hsa-miR-451a
- hsa-miR-569
- hsa-miR-630
- hsa-miR-7-5p
- hsa-miR-9-5p
- hsa-miR-96-5p
